Organism: Pseudomonas aeruginosa PAO1
Source: Gene Ontology annotations
Aspect: biological process
Evidence codes: IBA biological aspect of ancestor

Genes annotated directly (1):
- argG (argininosuccinate synthase): involved in, IBA

GO term: urea cycle
The sequence of reactions by which arginine is synthesized from ornithine, then cleaved to yield urea and regenerate ornithine. The overall reaction equation is NH3 + CO2 + aspartate + 3 ATP + 2 H2O = urea + fumarate + 2 ADP + 2 phosphate + AMP + diphosphate.
Identifier: GO:0000050
Synonyms: ornithine cycle; urea biosynthesis; urea biosynthetic process
Parent terms: is a biosynthetic process; is a urea metabolic process
